# ovulation cycle process

Organism: Homo sapiens
Source: Gene Ontology annotations
Aspect: biological process
Evidence codes: IBA biological aspect of ancestor; IEA electronic annotation

A process involved in the sexual cycle seen in females, often with physiologic changes in the endometrium that recur at regular intervals during the reproductive years.

Genes annotated directly (2):
- LHCGR (luteinizing hormone/choriogonadotropin receptor): involved in, IBA
- MSTN (myostatin): involved in, IEA

Further genes annotated to more specific terms (27):
PDGFRA, EREG, CGA, INHBA, NOTCH1, TNFAIP6, NPY5R, PTPRN, CASP2, MMP2, FSHB, CASP3, NPPC, SLIT2, SLIT3, NRIP1, BMPR1B, NPR2, ZNF830, ROBO2, AMH, TGFB2, LEP, MMP19, TGFB3,
NR5A2, FSHR

Identifier: GO:0022602
Parent terms: is a reproductive process; is a rhythmic process; part of ovulation cycle
Child terms with annotated genes: ovulation from ovarian follicle (4); ovarian follicle rupture (1); primary ovarian follicle growth (1); preantral ovarian follicle growth (2); antral ovarian follicle growth (5); ovarian cumulus expansion (3); luteinization (4); luteolysis (7); follicle-stimulating hormone signaling pathway (3); progesterone secretion (1); uterine wall breakdown (2); generation of ovulation cycle rhythm (1)
